# abnormal mouth morphology

Organism: Xenopus laevis
Source: Xenbase phenotype annotations

Any unspecified morphological anomaly of the mouth, such as, for example, abnormal shape or colour.

Genes whose perturbation gives this phenotype (6):
- aldh1a2.L (aldehyde dehydrogenase 1 family member A2 L homeolog): morpholino injection PMID:22405964
- aldh1a2.S (aldehyde dehydrogenase 1 family member A2 S homeolog): morpholino injection PMID:22405964
- dhfr.L (dihydrofolate reductase L homeolog): morpholino injection PMID:26144049
- dsp.L (desmoplakin L homeolog): morpholino injection PMID:30935896
- dsp.S (desmoplakin S homeolog): morpholino injection PMID:30935896
- polr3e.L (polymerase (RNA) III (DNA directed) polypeptide E (80kD) L homeolog): morpholino injection PMID:33819264

Identifier: XPO:0102279
Synonyms: abnormal morphology of mouth
